Organism: Homo sapiens
Source: Harmonizome dataset Reactome Pathways 2024
Set type: pathway
Association: protein-pathway associations from curated pathways
Measurement: association by literature curation

Genes (15):
- BANF1 (barrier to autointegration nuclear assembly factor 1)
- CCR5 (C-C motif chemokine receptor 5)
- CD4 (CD4 molecule)
- CXCR4 (C-X-C motif chemokine receptor 4)
- FEN1 (flap structure-specific endonuclease 1)
- HMGA1 (high mobility group AT-hook 1)
- KPNA1 (karyopherin subunit alpha 1)
- LIG1 (DNA ligase 1)
- LIG4 (DNA ligase 4)
- LOC124904439 (endogenous retrovirus group K member 18 Env polyprotein)
- PPIA (peptidylprolyl isomerase A)
- PSIP1 (PC4 and SRSF1 interacting protein 1)
- XRCC4 (X-ray repair cross complementing 4)
- XRCC5 (X-ray repair cross complementing 5)
- XRCC6 (X-ray repair cross complementing 6)

Gene list: Early Phase of HIV Life Cycle
Link: https://reactome.org/PathwayBrowser/#/R-HSA-162594
